Organism: Homo sapiens
Source: Enrichr library UK Biobank GWAS v1
Set type: genes mapped to variants associated with a trait
Resource: https://www.ukbiobank.ac.uk/tag/gwas/

Genes (9):
HLA-B, SKIC2, IER3, HLA-E, HLA-DQB1, HLA-A, HLA-DQA1, PSORS1C2, OR5V1

Gene list: ICD10 psoriasis L40
